Organism: Homo sapiens
Source: miEAA, miRPathDB GO Biological process mature

microRNAs (3):
hsa-miR-342-5p hsa-miR-4664-5p hsa-miR-744-5p

microRNA set: convergent extension involved in axis elongation
